Fluctuations in consciousness
Homo sapiens, DisGeNET, all sources

UMLS: C1851959
Class: Finding

Score 0.1 to 0.3 (10):
- GBA1 (glucosylceramidase beta 1)
- MEN1 (menin 1)
- NDUFB8 (NADH:ubiquinone oxidoreductase subunit B8)
- NDUFS2 (NADH:ubiquinone oxidoreductase core subunit S2)
- SNCB (synuclein beta)
- SNCA (synuclein alpha)
- SURF1 (SURF1 cytochrome c oxidase assembly factor)
- SCO2 (synthesis of cytochrome C oxidase 2)
- SLC25A13 (solute carrier family 25 member 13)
- NDUFAF3 (NADH:ubiquinone oxidoreductase complex assembly factor 3)
